Organism: Homo sapiens
Source: Harmonizome dataset GeneRIF Biological Term Annotations
Set type: biological term
Association: gene-biological term associations from literature-supported statements describing functions of genes
Measurement: association by literature curation

Genes (18):
- MIR199A2 (microRNA 199a-2)
- NOS3 (nitric oxide synthase 3)
- KL (klotho)
- NFKB1 (nuclear factor kappa B subunit 1)
- DDR1 (discoidin domain receptor tyrosine kinase 1)
- SIRT1 (sirtuin 1)
- DRAM1 (DNA damage regulated autophagy modulator 1)
- MIR30D (microRNA 30d)
- MIR199A1 (microRNA 199a-1)
- BECN1 (beclin 1)
- ALOX5AP (arachidonate 5-lipoxygenase activating protein)
- MMP1 (matrix metallopeptidase 1)
- MIR181A2 (microRNA 181a-2)
- ETS1 (ETS proto-oncogene 1, transcription factor)
- CACUL1 (CDK2 associated cullin domain 1)
- MIR1908 (microRNA 1908)
- HSPA5 (heat shock protein family A (Hsp70) member 5)
- APOE (apolipoprotein E)

Gene set: mir199a5p
